NAD-dependent protein depalmitoylase activity
Mus musculus, Gene Ontology annotations

Catalysis of the reaction: N6-octadecanoyl-L-lysyl-[protein] + NAD+ + H2O = octadecanoyl-ADP-D-ribose + L-lysyl-[protein] + nicotinamide.

Identifier: GO:0140774
Parent terms: is a acyltransferase activity, transferring groups other than amino-acyl groups
Aspect: molecular function
Evidence codes: IEA electronic annotation; ISO sequence orthology; ISS sequence or structural similarity

Genes annotated directly (2):
- Sirt6 (sirtuin 6): enables, ISS; IEA; ISO
- Sirt2 (sirtuin 2): enables, ISS; IEA; ISO
